Organism: Homo sapiens
Source: Gene Ontology annotations
Aspect: molecular function
Evidence codes: IPI physical interaction

Genes annotated directly (1):
- CLSTN1 (calsyntenin 1): enables, IPI with APBB1 PMID:12972431; IPI with APBB1 PMID:17332754

GO term: X11-like protein binding
Binding to X11-like protein, a neuron-specific adaptor protein.
Identifier: GO:0042988
Synonyms: X11L binding
Parent terms: is a protein binding
